TCELL CYTOKINE INDUCED PMBCONLY IINDUCED
Homo sapiens, SignatureDB (Staudt laboratory)

Genes (42):
- ACTB
- ADAM19
- AHR
- APOBEC3F
- ARL4C
- ATF4
- CASP3
- CBFB
- CCR1
- CD53
- CD55
- CD69
- CISH
- CSF2
- CSF2RB
- CXCR4
- DUSP6
- GEM
- HIF3A
- IL4R
- KLF6
- LCP2
- LIF
- LTA
- NDUFV2
- PARP14
- PIM1
- PMAIP1
- PTPN7
- SOCS1
- SOS1
- STAT1
- STAT4
- TAC4
- TNFRSF1B
- TNFSF13
- TOP1
- UBE2L6
- UPP1
- VIM
- XCL1
- ZBED2
